Organism: Drosophila melanogaster
Source: Gene Ontology annotations
Aspect: biological process
Evidence codes: IMP mutant phenotype

Genes annotated directly (10):
- chic (chickadee): involved in, IMP PMID:17166923
- Cks30A (Cyclin-dependent kinase subunit 30A): involved in, IMP PMID:16033797
- Dad (Daughters against dpp): involved in, IMP PMID:20226662
- dap (dacapo): involved in, IMP PMID:17166923
- EcR (Ecdysone receptor): involved in, IMP PMID:17166923
- Mad (Mothers against dpp): involved in, IMP PMID:20226662
- mir-965 (mir-965 stem loop): involved in, IMP PMID:26226636
- stg (string): involved in, IMP PMID:26226636
- tkv (thickveins): involved in, IMP PMID:20226662
- wg (wingless): involved in, IMP PMID:26226636

Further genes annotated to more specific terms (3):
Cyp301a1 esg lgs

GO term: histoblast morphogenesis
The process in which the anatomical structures derived from the histoblast disc are generated and organized. This includes the transformation of histoblast cells into adult structures during pupal metamorphosis. Histoblast cells are cells founded in the embryo that are the progenitors to the adult abdomen.
Identifier: GO:0007488
Synonyms: histoblast metamorphosis
Parent terms: is a cell morphogenesis; is a imaginal disc morphogenesis
Child terms with annotated genes: maintenance of imaginal histoblast diploidy (1); tergite morphogenesis (1); sternite morphogenesis (1)
